GO term: inner ear auditory receptor cell differentiation
Species: Xenopus laevis
Database: Gene Ontology annotations
Description: The process in which a relatively unspecialized inner cell acquires specialized features of an auditory hair cell.
Identifier: GO:0042491
Synonyms: auditory hair cell differentiation
Parent terms: is a hair cell differentiation; is a inner ear receptor cell differentiation
Aspect: biological process
Evidence codes: IEA electronic annotation

Genes annotated directly (2):
- jag1.S (jagged 1 S homeolog): acts upstream of or within, IEA
- jag1.L (jagged 1 L homeolog): acts upstream of or within, IEA
